Organism: Danio rerio
Source: FishEnrichr library GO Biological Process 2018
Set type: genes annotated to a Gene Ontology biological process

Genes (53):
- cacna1ba (calcium voltage-gated channel subunit alpha1 Ba)
- cacna1bb (calcium voltage-gated channel subunit alpha1 Bb)
- cacnb1 (calcium voltage-gated channel auxiliary subunit beta 1)
- cdh8 (cadherin 8)
- chrna10a (cholinergic receptor, nicotinic, alpha 10a)
- chrna2a (cholinergic receptor nicotinic alpha 2a subunit)
- chrna2b (cholinergic receptor nicotinic alpha 2b subunit)
- chrnb3a (cholinergic receptor nicotinic beta 3 subunit a)
- chrnb3b (cholinergic receptor nicotinic beta 3 subunit b)
- chrnb5b (cholinergic receptor, nicotinic, beta 5b)
- dlg1a (discs large MAGUK scaffold protein 1a)
- dlg2 (discs large MAGUK scaffold protein 2)
- dlg3 (discs large MAGUK scaffold protein 3)
- drd3 (dopamine receptor D3)
- drd4-rs (dopamine receptor D4 related sequence)
- drd4a (dopamine receptor D4a)
- drd4b (dopamine receptor D4b)
- gabra1 (gamma-aminobutyric acid type A receptor subunit alpha1)
- gabra3 (gamma-aminobutyric acid type A receptor subunit alpha3)
- gabra4 (gamma-aminobutyric acid type A receptor subunit alpha4)
- gabra5 (gamma-aminobutyric acid type A receptor subunit alpha5)
- gabra6a (gamma-aminobutyric acid type A receptor subunit alpha6a)
- gabra6b (gamma-aminobutyric acid type A receptor subunit alpha6b)
- grik4 (glutamate ionotropic receptor kainate type subunit 4)
- grik5 (glutamate ionotropic receptor kainate type subunit 5)
- hrh1 (histamine receptor H1)
- htr1aa (5-hydroxytryptamine receptor 1A a)
- htr1ab (5-hydroxytryptamine receptor 1A b)
- htr2aa (5-hydroxytryptamine receptor 2Aa)
- htr2ab (5-hydroxytryptamine receptor 2Ab)
- htr7a (5-hydroxytryptamine receptor 7a)
- htr7b (5-hydroxytryptamine (serotonin) receptor 7b)
- htr7c (5-hydroxytryptamine (serotonin) receptor 7c)
- LOC101884918
- LOC798522 (neuronal acetylcholine receptor subunit alpha-9-II)
- or92a1 (odorant receptor, family 92, subfamily A, member 1)
- pgk1 (phosphoglycerate kinase 1)
- si:cabz01102082
- si:ch211-256e16
- si:ch73-151m17
- si:ch73-287m6
- si:dkey-110c1
- si:dkey-247m21
- slc12a4 (solute carrier family 12 member 4)
- slc12a5b (solute carrier family 12 member 5b)
- slc17a6a (solute carrier family 17 member 6a)
- slc17a6b (solute carrier family 17 member 6b)
- slc17a7a (solute carrier family 17 member 7a)
- slc17a7b (solute carrier family 17 member 7b)
- slc18a3a (solute carrier family 18 member 3a)
- slc18a3b (solute carrier family 18 member 3b)
- synj1 (synaptojanin 1)
- taar10 (trace amine-associated receptor 10)

Set: or132-4
